Disease: optic atrophy 10
Species: Xenopus tropicalis
Database: Alliance of Genome Resources disease annotations
Description: An optic atrophy characterized by early-onset optic neuropathy and mitochondrial defects that has material basis in homozygous or compound heterozygous mutation in the RTN4IP1 gene on chromosome 6q21.
Identifier: DOID:0111434
Synonyms: OPA10; optic atrophy 10 with or without ataxia, impaired intellectual development and seizures; OPTIC ATROPHY 10 WITH OR WITHOUT ATAXIA, INTELLECTUAL DISABILITY, AND SEIZURES; optic atrophy 10 with or without ataxia, mental retardation, and seizures; RTN4IP1-RELATED CONDITION; RTN4IP1-related disorders
Parent terms: is a autosomal dominant disease; is a intellectual disability; is a visual epilepsy; is a Ataxia; is a Hereditary Optic Atrophies
Evidence codes: IEA electronic annotation

Associated genes (1):
- rtn4ip1 (reticulon 4 interacting protein 1): implicated via orthology, IEA based on RTN4IP1 (Hsa)
